# DOHH2

Organism: Homo sapiens
Source: Harmonizome dataset CCLE Cell Line Gene CNV Profiles
Set type: cell line
Association: gene-cell line associations by copy number variation of gene across cell lines
Measurement: copy number variation by microarray

High copy number (18):
- STEAP1B (STEAP family member 1B)
- SHLD2 (shieldin complex subunit 2)
- ARHGAP8 (Rho GTPase activating protein 8)
- PRR5-ARHGAP8 (PRR5-ARHGAP8 readthrough)
- SERHL2 (serine hydrolase like 2)
- TRG-AS1 (TRG antisense RNA 1)
- IGSF3 (immunoglobulin superfamily member 3)
- DEFA3 (defensin alpha 3)
- DEFT1P2 (defensin theta 1, pseudogene 2)
- DEFT1P (defensin theta 1, pseudogene)
- SERHL (serine hydrolase like (pseudogene))
- DEFA1 (defensin alpha 1)
- DEFA1B (defensin alpha 1B)
- CTSLP2 (cathepsin L pseudogene 2)
- LILRB3 (leukocyte immunoglobulin like receptor B3)
- RRP7A (ribosomal RNA processing 7 homolog A)
- POTEF (POTE ankyrin domain family member F)
- TARP (TCR gamma alternate reading frame protein)

Low copy number (37):
EDA2R ANOS1 MB ASTN1 LRRIQ4 METTL9 SULT1A1 KIAA0513 SPAG16 IQGAP2 DDX11L2 MPZL1 MIR570 MYT1 DSG4 GALNT13 FAM30A WASH2P DCLK1 APOD MIR650 KLK15 EPHB1 PLCB1 SUGCT
TTC27 TRDN TMEM80 DRD4 KCNMA1 DEAF1 ANKRD11 IGLL5 TBC1D22A FEM1A TPT1-AS1 SDHAP2
